Disease: TRIOKINASE AND FMN CYCLASE DEFICIENCY SYNDROME
Species: Rattus norvegicus
Database: Rat Genome Database disease ontology annotations
Description: This is is a multisystem disease with possible issues including cataract, developmental delay, liver dysfunction, microcytic anemia, and cerebellar hypoplasia.
Identifier: DOID:9001881
Synonyms: TKFCD
Parent terms: is a cataract; is a Developmental Disabilities
Evidence codes: ISO sequence orthology

Genes annotated directly (1):
- Tkfc (triokinase and FMN cyclase): ISO from OMIM; ISO from ClinVar PMID:25741868
